csr-1 (Piwi domain-containing protein)
Caenorhabditis elegans, TransmiR v3, ChIP-seq

Level 1: binding at a predicted promoter (2):
- cel-mir-249
- cel-mir-239a
